Pathway: phospho-PLA2 pathway
Species: Rattus norvegicus
Database: Reactome, Enrichment Map gene sets
Identifier: 10184239
Note: members projected from human orthologs

Genes (2):
- Mapk1 (mitogen activated protein kinase 1)
- Pla2g4a (phospholipase A2 group 4A)
